alpha-tubulin binding
Drosophila melanogaster, Gene Ontology annotations

Binding to the microtubule constituent protein alpha-tubulin.

Identifier: GO:0043014
Synonyms: alpha tubulin binding
Parent terms: is a tubulin binding
Aspect: molecular function
Evidence codes: IBA biological aspect of ancestor; IEA electronic annotation; ISS sequence or structural similarity; NAS non-traceable author statement

Genes annotated directly (4):
- wash (washout): enables, IEA
- Arl8 (ADP ribosylation factor-like 8): enables, ISS PMID:15331635
- Tbcb (Tubulin-binding cofactor B): enables, IEA
- spas (spastin): enables, NAS PMID:18202664

Genes annotated directly: enables, IBA (4):
CG10839, mlt, ODA-Dnal1, Tbce
